# regulation of T cell tolerance induction

Organism: Macaca mulatta
Source: Gene Ontology annotations
Aspect: biological process
Evidence codes: IBA biological aspect of ancestor; IEA electronic annotation

Any process that modulates the frequency, rate, or extent of T cell tolerance induction.

Genes annotated directly (1):
- IL2RA (interleukin 2 receptor subunit alpha): involved in, IBA; IEA

Further genes annotated to more specific terms (4):
- PHLPP1 (PH domain and leucine rich repeat protein phosphatase 1)
- TNFRSF14 (TNF receptor superfamily member 14)
- BTLA (B and T lymphocyte associated)
- FOXP3 (forkhead box P3)

Identifier: GO:0002664
Synonyms: regulation of T lymphocyte tolerance induction; regulation of T-cell tolerance induction; regulation of T-lymphocyte tolerance induction
Parent terms: is a regulation of tolerance induction
Regulates: regulates T cell tolerance induction
Child terms with annotated genes: regulation of T cell anergy (2); regulation of peripheral T cell tolerance induction (2)
